Relations of Homo sapiens ANKRD50 in curated interaction databases, through Pathway Commons

ANKRD50 interacts with ACSBG1 (BioGRID) [PMID 33961781]; ANKRD28 (IntAct/BioGRID) [PMID 23414517]; APP (BioGRID) [PMID 21832049]; ARGLU1 (BioGRID) [PMID 33961781]; ARL13B (IntAct/BioGRID) [PMID 26186194, 28514442, 33961781, 35844135]; ARMCX3 (BioGRID) [PMID 33961781]; ATG16L1 (BioGRID) [PMID 37689310]; BAZ1B (BioGRID) [PMID 33961781]; BMP6 (BioGRID) [PMID 33961781]; BUD13 (BioGRID) [PMID 33961781]; C11orf52 (BioGRID) [PMID 34079125]; C12orf57 (BioGRID) [PMID 35271311]; CACTIN (BioGRID) [PMID 33961781]; CAPZB (BioGRID) [PMID 35271311]; CDC14B (BioGRID) [PMID 33961781]; CDK11B (BioGRID) [PMID 33961781]; CDK12 (BioGRID) [PMID 33961781]; CEP131 (BioGRID) [PMID 33961781]; CIMAP1A (BioGRID) [PMID 33961781]; CLNK (IntAct/BioGRID) [PMID 25814554]; CWC25 (BioGRID) [PMID 33961781]; CXorf66 (BioGRID) [PMID 33961781]; DDX41 (IntAct/BioGRID) [PMID 28514442, 33961781]; DDX46 (BioGRID) [PMID 33961781]; DIDO1 (BioGRID) [PMID 33961781].
ANKRD50 interacts with DONSON (BioGRID) [PMID 33961781]; EEPD1 (BioGRID) [PMID 33961781]; EGLN3 (BioGRID) [PMID 26972000]; EMILIN3 (BioGRID) [PMID 33961781]; ENTPD1 (BioGRID) [PMID 33961781]; ESF1 (BioGRID) [PMID 33961781]; GRAMD1B (BioGRID) [PMID 33961781]; HABP4 (BioGRID) [PMID 33961781]; HELLS (BioGRID) [PMID 33961781]; HIF1AN (IntAct/BioGRID) [PMID 26972000, 32296183]; HRAS (IntAct) [PMID 30194290]; INTS6 (BioGRID) [PMID 33961781]; KRAS (IntAct/BioGRID) [PMID 30194290, 34079125]; LRCH3 (BioGRID) [PMID 33961781]; LYN (BioGRID) [PMID 34079125]; MAP9 (BioGRID) [PMID 33961781]; MLF2 (IntAct) [PMID 25036637]; MPRIP (BioGRID) [PMID 33961781]; MTDH (BioGRID) [PMID 33961781]; MYH14 (BioGRID) [PMID 33961781]; MYO1E (BioGRID) [PMID 33961781]; MYO6 (BioGRID) [PMID 35831314]; NHSL3 (BioGRID) [PMID 33961781]; NKAP (BioGRID) [PMID 33961781]; NKAPD1 (BioGRID) [PMID 33961781].
ANKRD50 interacts with NRAS (IntAct/BioGRID) [PMID 30194290]; NSRP1 (BioGRID) [PMID 33961781]; ODAPH (IntAct/BioGRID) [PMID 28514442, 33961781]; PCF11 (BioGRID) [PMID 33961781]; PEX5 (BioGRID) [PMID 26871637]; PHF3 (BioGRID) [PMID 33961781]; PPHLN1 (BioGRID) [PMID 33961781]; PPIG (BioGRID) [PMID 33961781]; PPP1R12A (BioGRID) [PMID 33961781]; PRPF38A (BioGRID) [PMID 33961781]; PRPF38B (BioGRID) [PMID 33961781]; PRPF40A (BioGRID) [PMID 33961781]; PRRC2A (BioGRID) [PMID 33961781]; PTPN14 (BioGRID) [PMID 27432908]; PTPN3 (BioGRID) [PMID 28675297]; RAB7A (BioGRID) [PMID 34432599]; RAI14 (BioGRID) [PMID 33961781]; RBBP6 (BioGRID) [PMID 33961781]; RBM15B (BioGRID) [PMID 33961781]; RBM25 (BioGRID) [PMID 33961781]; RBMXL1 (BioGRID) [PMID 33961781]; RHOF (BioGRID) [PMID 31871319]; RP9 (BioGRID) [PMID 33961781]; RPL23AP32 (BioGRID) [PMID 33961781]; RRP1 (BioGRID) [PMID 33961781].
ANKRD50 interacts with RRP36 (BioGRID) [PMID 33961781]; SAFB2 (BioGRID) [PMID 33961781]; SCRIB (IntAct) [PMID 24550280]; SFPQ (BioGRID) [PMID 33961781]; SFSWAP (BioGRID) [PMID 33961781]; SLTM (BioGRID) [PMID 33961781]; SMURF1 (BioGRID) [PMID 20804422]; SNIP1 (BioGRID) [PMID 33961781]; SNRNP27 (BioGRID) [PMID 33961781]; SNX27 (BioGRID) [PMID 34315543]; TJP2 (BioGRID) [PMID 33961781]; TLE2 (BioGRID) [PMID 33961781]; TNIK (BioGRID) [PMID 32640226]; TRIM67 (BioGRID) [PMID 36215168]; UTP11 (BioGRID) [PMID 33961781]; VIRMA (BioGRID) [PMID 29507755, 33961781]; VPS29 (BioGRID) [PMID 35271311]; VPS35 (IntAct/BioGRID) [PMID 24980502, 35271311]; VRK3 (BioGRID) [PMID 33961781]; WBP11 (BioGRID) [PMID 33961781]; XPO1 (BioGRID) [PMID 26673895]; YLPM1 (BioGRID) [PMID 33961781]; YTHDC1 (BioGRID) [PMID 34048709]; ZC3H13 (BioGRID) [PMID 33961781]; ZC3H4 (BioGRID) [PMID 33961781].
ANKRD50 interacts with ZDHHC17 (IntAct/BioGRID) [PMID 24705354]; ZFC3H1 (BioGRID) [PMID 33961781]; ZGPAT (BioGRID) [PMID 33961781]; ZNF250 (IntAct/BioGRID) [PMID 32296183]; ZNF414 (IntAct/BioGRID) [PMID 28514442, 33961781]; ZNF638 (BioGRID) [PMID 33961781].